negative regulation of eosinophil degranulation
Macaca mulatta, Gene Ontology annotations

Any process that stops, prevents, or reduces the rate of eosinophil degranulation.

Identifier: GO:0043310
Synonyms: down regulation of eosinophil degranulation; down-regulation of eosinophil degranulation; downregulation of eosinophil degranulation; negative regulation of eosinophil granule exocytosis
Parent terms: is a negative regulation of myeloid leukocyte mediated immunity; is a negative regulation of leukocyte degranulation; is a regulation of eosinophil degranulation; is a negative regulation of immune response
Regulates: negatively regulates eosinophil degranulation
Aspect: biological process
Evidence codes: IEA electronic annotation

Genes annotated directly (1):
- CCR2 (C-C motif chemokine receptor 2): involved in, IEA
